Fnr-3 iModulon
Escherichia coli K-12 MG1655, iModulonDB, dataset precise1k

Regulator: Fnr
Function: Anaerobic growth
Category: Uncharacterized
Overlap with the known regulon: precision 36%, recall 12%
Method: independent component analysis of an RNA expression compendium
Expression variance explained: 1.50%

Member genes:
- yqiD (b4756): protein YqiD [Function unknown]
- bssR (b0836): regulator of biofilm formation [Function unknown]
- dmsA (b0894): dimethyl sulfoxide reductase subunit A [Energy production and conversion]
- focA (b0904): formate channel FocA [Inorganic ion transport and metabolism]
- narK (b1223): nitrate:nitrite antiporter NarK [Inorganic ion transport and metabolism]
- ompW (b1256): outer membrane protein W [Cell wall/membrane/envelope biogenesis]
- ortT (b1445): orphan toxin OrtT [Function unknown]
- fdnG (b1474): formate dehydrogenase N subunit alpha [Energy production and conversion]
- ydfZ (b1541): putative selenoprotein YdfZ [Function unknown]
- ynfE (b1587): putative selenate reductase YnfE [Energy production and conversion]
- ynfK (b1593): putative dethiobiotin synthetase [Coenzyme transport and metabolism]
- ydjX (b1750): DedA family protein YdjX [Function unknown]
- ydjY (b1751): 4Fe-4S ferredoxin-type domain-containing protein YdjY
- ynjE (b1757): molybdopterin synthase sulfurtransferase [Cell wall/membrane/envelope biogenesis]
- yecH (b1906): DUF2492 domain-containing protein YecH [Function unknown]
- yehD (b2111): putative fimbrial protein YehD [Cell motility]
- napF (b2208): ferredoxin-type protein [Energy production and conversion]
- yfcZ (b2343): DUF406 domain-containing protein YfcZ [Function unknown]
- iscR (b2531): DNA-binding transcriptional dual regulator IscR [Transcription]
- grcA (b2579): stress-induced alternate pyruvate formate-lyase subunit [Function unknown]
- hypB (b2727): hydrogenase isoenzymes nickel incorporation protein HypB [Transcription]
- ttdR (b3060): DNA-binding transcriptional activator Dan [Transcription]
- yhbU (b3158): putative peptidase YhbU [Post-translational modification, protein turnover,and chaperones]
- yhbV (b3159): putative peptidase YhbV [Post-translational modification, protein turnover,and chaperones]
- yhcC (b3211): radical SAM family oxidoreductase YhcC [Function unknown]
- nirB (b3365): nitrite reductase catalytic subunit NirB [Energy production and conversion]
- feoA (b3408): ferrous iron transport protein A [Inorganic ion transport and metabolism]
- nikA (b3476): Ni(2(+)) ABC transporter periplasmic binding protein [Amino acid transport and metabolism]
- nrdD (b4238): anaerobic ribonucleoside-triphosphate reductase [Nucleotide transport and metabolism]
- yjjI (b4380): DUF3029 domain-containing protein YjjI [Nucleotide transport and metabolism]
- ynfO (b4533): Qin prophage; protein YnfO [Function unknown]
- yoeA (b4582): CP4-44 prophage; TonB-dependent receptor plug domain-containing protein YoeA [Inorganic ion transport and metabolism]
- ylcI (b4589): DLP12 prophage; DUF3950 domain-containing protein YlcI [Function unknown]
